Organism: Homo sapiens
Source: Enrichr library Elsevier Pathway Collection
Set type: genes taking part in a curated pathway
Resource: http://www.transgene.ru/disease-pathways/

Genes (20):
WNT3A, DAAM1, LRP5, BMPR1A, FN1, AXIN1, BMPR1B, CTNNB1, LRP6, AKT1, ILK, BMP2, GSK3B, BMPR2, FRAT1, TCF4, RAC1, LEF1, DVL1, RHOA

Gene list: BMP2 and WNT Signaling in Pulmonary Artery Smooth Muscle Cells
